Relations of Homo sapiens CLEC4F in MSigDB transcription factor motif sets, through Pathway Commons

CLEC4F has its expression controlled by ETS2; NFE2L2.